Organism: Nakaseomyces glabratus CBS 138
Source: Candida Genome Database phenotype annotations

Genes whose perturbation gives this phenotype (9):
- FPS2 (MIP/aquaporin family protein): null, haploid, classical genetics PMID:26267134
- FPS1 (Fps1p): null, haploid, classical genetics PMID:26267134
- FLR1 (MFS transporter): null, haploid, classical genetics PMID:28066366
- TPO1_1: null, haploid, classical genetics PMID:26512119
- PDR1 (drug-responsive transcription factor PDR1): null, haploid, classical genetics PMID:28066366
- AQR1 (Aqr1p): null, haploid, classical genetics PMID:23805133
- TPO1_2 (MFS transporter): null, haploid, classical genetics PMID:26512119
- FLR2 (MFS transporter): null, haploid, classical genetics PMID:28066366
- NGK1 (hexokinase): overexpression, haploid, classical genetics, After 1 day on medium containing GlcNAc PMID:41769087

Phenotype: resistance to chemicals: decreased (flucytosine)
Parent terms: is a resistance to chemicals: decreased
